microRNA set: negative regulation of phosphorylation
Species: Mus musculus
Database: miEAA, miRPathDB GO Biological process mature

microRNAs (5):
- mmu-miR-142a-5p
- mmu-miR-206-3p
- mmu-miR-222-3p
- mmu-miR-2861
- mmu-miR-496a-3p
